Disease: multiple synostoses syndrome 2
Species: Xenopus tropicalis
Database: Alliance of Genome Resources disease annotations
Description: A multiple synostoses syndrome that is characterized by progressive joint fusions of the fingers, wrists, ankles, and cervical spine; characteristic facies, including a broad hemicylindrical nose; and progressive conductive hearing loss and that has material basis in heterozygous mutation in the GDF5 gene on chromosome 20q11.
Identifier: DOID:0081318
Synonyms: SYNS2
Parent terms: is a multiple synostoses syndrome
Evidence codes: IEA electronic annotation

Associated genes (1):
- gdf5 (growth differentiation factor 5): implicated via orthology, IEA based on GDF5 (Hsa)
